abnormal mesoderm
Xenopus tropicalis, Xenbase phenotype annotations

Abnormality of mesoderm.

Identifier: XPO:0100105
Synonyms: abnormality of mesoderm

Genes whose perturbation gives this phenotype (1):
- kcnh6 (potassium channel, voltage gated eag related subfamily H, member 6): CRISPR PMID:36335122
